TCELL CYTOKINE INDUCED PMBC BCELL INDUCED
Homo sapiens, SignatureDB (Staudt laboratory)

Genes (31):
- ACTG1
- BCL2
- BHLHE40
- CCL3
- CCL4
- CCND2
- CCR1
- CREM
- CSF1
- DARS1
- DNAJC3
- DUSP5
- FOSL2
- GBP1
- GPR183
- HSPA5
- ICAM1
- IL2RA
- IRF4
- MDFIC
- MIR155HG
- OAT
- PARP14
- PPP1R15B
- PRNP
- RGS16
- SAMSN1
- SGK1
- SLAMF1
- TNF
- WARS1
